Transcription factor: Six5 (sine oculis-related homeobox 5)
Species: Mus musculus
Database: TFLink, small- and large-scale evidence

Targets (1):
- Igfbp5 (insulin-like growth factor binding protein 5)
